Organism: Mus musculus
Source: miEAA, NPInter mature

microRNAs (1):
mmu-miR-376c-3p

microRNA set: NONMMUG001094
